Organism: Mus musculus
Source: miEAA, miRTarBase mature

microRNAs (1):
mmu-miR-340-5p

microRNA set: Lnx2
